# ZNF35 (zinc finger protein 35)

Organism: Homo sapiens
Source: ChEA3 tissue library, colon
Content: genes co-expressed with the factor in samples of this tissue

Co-expressed genes (300):
SMG8, ZBTB6, ZNF324, ADNP2, ZNF184, RBAK, GCC1, FOXD1, RHOQP1, FBXO5, HASPIN, FANCM, CBX8, FBXO45, WDR43, CCT6A2P, ZNF8-ERVK3-1, ZNF597, NKRF, AUNIP, GZF1, ZNF281, TRIM37, TCEA1P4, SMIM13,
PLK4, ERCC6L, HBS1L, ZNF670, CAMSAP1, VRK1, ZKSCAN2, MAK16, MARS2, BAG4, NOM1, RANBP6, ZIC5, YRDC, LIN54, ZNF180, ALKBH8, PSMD14, PRPF4, NUP93, ZNF416, SUPV3L1, POLR1B, SLC39A6, KTI12,
PAK1IP1, TTC27, ASB6, SDE2, ZKSCAN4, WDHD1, AMOTL2, ULBP3, OVGP1, ZFP1, RPUSD2, NUP133, ZNF263, DNA2, EIF2S1, NKIRAS1, CYB5D1, EPOP, ZNF805, ZNF286A, GNPDA2, NOL6, TPRKBP2, C4orf46, EDRF1,
UTP3, KCNT1, ZWILCH, MBLAC2, RBBP8, POLR1F, MED26, EID2, POLA1, CDC25A, NOC3L, ADO, RRN3, ZKSCAN5, RARS1, ZNF695, EEF1AKMT2, RAP1GDS1, PUSL1, DLGAP5, PCGF6, CHEK1, ORC1, DCUN1D3, TXNRD3,
BBS10, PLK2, ELAC2, NCAPG, FAF1, C1QBP, CKAP2L, DBIL5P, FIGNL1, ZNF77, DHX9, NMD3, NCAPG2, RLF, ZNF473, DDX31, PLD6, CCSAP, HSPA4, ADAM17, CDCA2, NKAPD1, TNPO1, EXOC8, RPL22L1,
DIS3, GTF2F2, ANAPC1, TCFL5, ZSCAN21, COPS2, DCLRE1B, EMC1, MRM2, EXOSC9, NAA15, ABCF2, AHCTF1, ATP6V1E2, DDX21, LMBR1, URB2, KIF14, MIS18A, PMS2, FANCB, WDR36, TWNK, DDX10, FOCAD,
DEPDC1B, YOD1, ZNF343, POLH, MTF2, HSF2, EARS2, RP11-573D15.1, SNIP1, UTP20, HNRNPA3P9, FAM185A, ABCE1, MTHFD1L, PHF13, GARS1, NSMCE3, DTL, PALS2, HOMER1, UQCC4, UNC5A, CTC-571O20.1, GEMIN5, KNL1,
SUPT4H1P1, HAT1, DBF4, CCT2, RFWD3, AADAT, PRDX1, CCNB1IP1, GAS2L3, ILF2, GTF3C4, RFC1, DYNC1LI1, PLEKHA8, ZNF146, RP11-253M7.3, ESF1, GRPEL1, TBCAP3, MED6, TCP1, RP11-224O19.4, AC007279.2, NUP107, SLC25A32,
SBNO1, KDM1A, MATCAP2, WDCP, TICRR, TRMT10C, RP11-397G5.2, DNAJA2, NUP58, POLR2B, ZNF367, RP11-1072C15.1, TFAM, DPRXP1, DDX47, UBE3C, UTP14A, MYC, IARS1, NUP205, ULBP1, TMX2P1, IFNE, DDN, CENPE,
MASTL, C2orf69, UTP15, BYSL, PPAT, MSANTD4, CBARP, KIF11, DIAPH3, RP11-231P20.5, TGS1, RP11-416A17.1, TEX10, RABEP1, PRPS1P2, IPO5, KIF23, ANLN, CD109, HAUS6, ALKBH2, POLR1E, B3GALNT2, TAF4B, SMARCAD1,
ZNF616, AC087350.1, CENPF, ARL13B, UBA6, PEX12, FASTKD5, NCAPD3, PTCD3, ABHD17AP3, CTNNAL1, RP11-602M11.4, MATR3, ZBTB35, CAMK2N2, DNAJC9, MAGEA2B, AC037482.2, SNRNP48, THOC3, TSFM, PHF5A, ZBTB39, RNF139, TSSK5P,
RIOK2, BLM, ZNF17, BAG5, NUP88, TRMT61B, SIRT1, DDX28, UBFD1, KANSL2, CPAP, ZBTB11, KIF15, CTA-276O3.4, AC091180.1, STYX, FANCD2, SGO2, GTPBP4, TIPIN, PACC1, EXO1, DIS3L, AC018867.1, ICE1
